HOXC13 (Homo sapiens): relations recorded in curated interaction databases

HOXC13 interacts with APEX1 (IntAct/BioGRID) [PMID 20211142]; CIC (BioGRID) [PMID 29844126]; COIL (BioGRID) [PMID 34079125]; ELF1 (IntAct/BioGRID/HPRD) [PMID 18692240]; FOXC1 (IntAct/BioGRID) [PMID 25609649]; FOXC2 (IntAct/BioGRID) [PMID 25609649]; FOXD3 (IntAct) [PMID 25609649]; FOXE1 (IntAct/BioGRID) [PMID 25609649]; FOXG1 (IntAct/BioGRID) [PMID 25609649]; FOXI2 (IntAct/BioGRID) [PMID 25609649]; FOXJ2 (IntAct/BioGRID) [PMID 25609649]; FOXK2 (IntAct) [PMID 25609649]; FOXN1 (IntAct/BioGRID) [PMID 25609649]; FOXO1 (IntAct) [PMID 25609649]; FOXP1 (IntAct) [PMID 25609649]; FOXP3 (IntAct/BioGRID) [PMID 25609649]; FOXR1 (IntAct) [PMID 25609649]; FOXS1 (IntAct/BioGRID) [PMID 25609649]; HNRNPAB (IntAct/BioGRID) [PMID 20211142]; HOXC9 (IntAct/BioGRID) [PMID 20211142]; JUN (IntAct) [PMID 25609649]; MEIS1 (HPRD) [PMID 15617687]; NFATC1 (IntAct) [PMID 25609649]; NR2E3 (IntAct/BioGRID) [PMID 20211142]; RBPJ (IntAct/BioGRID) [PMID 25609649].
HOXC13 interacts with RHOXF2 (IntAct/BioGRID) [PMID 20211142]; TEAD2 (IntAct) [PMID 25609649]; TLE3 (BioGRID) [PMID 37689310].